Organism: Mus musculus (genes given as human orthologs)
Source: Harmonizome dataset MPO Gene-Phenotype Associations
Set type: phenotype
Association: gene-phenotype associations from phenotyping studies of knockout mice
Measurement: association by various assays depending on phenotype

Genes (2):
- ASCL1 (achaete-scute family bHLH transcription factor 1)
- NEUROD1 (neuronal differentiation 1)

Set: decreased solitary pulmonary neuroendocrine cell number
decreased number of the specialized non-ciliated, round- to oval-shaped epithelial cells found as solitary cells in the nasal respiratory epithelium and the mucosa of the larynx, trachea and bronchi up to the terminal bronchioles; PNECs are the first cell type to differentiate during early fetal lung development, produce amine (e.g. serotonin, 5-HT) and peptides (e.g. bombesin, calcitonin) with growth factor-like properties, and appear to be involved in processes ranging from lung development and respiratory physiology to repair, disease and carcinogenesis (Mammalian Phenotype Ontology, MP_0010916)
Link: http://www.informatics.jax.org/searches/Phat.cgi?id=MP:0010916
